Set: large for gestational age
Species: Homo sapiens
Database: Harmonizome dataset HPO Gene-Disease Associations
Description: The term large for gestational age applies to babies whose birth weight lies above the 90th percentile for that gestational age. (Human Phenotype Ontology, HP_0001520)
Link: http://compbio.charite.de/hpoweb/showterm?id=HP:0001520
Set type: phenotype
Association: gene-phenotype associations by mapping disease genes to disease phenotypes
Measurement: association by data aggregation

Genes (10):
- AKT2 (AKT serine/threonine kinase 2)
- EDNRB (endothelin receptor type B)
- DIS3L2 (DIS3 like 3'-5' exoribonuclease 2)
- KCNJ11 (potassium inwardly rectifying channel subfamily J member 11)
- TMCO1 (transmembrane and coiled-coil domains 1)
- ABCC8 (ATP binding cassette subfamily C member 8)
- PIGL (phosphatidylinositol glycan anchor biosynthesis class L)
- PIGT (phosphatidylinositol glycan anchor biosynthesis class T)
- ABCC9 (ATP binding cassette subfamily C member 9)
- PIGA (phosphatidylinositol glycan anchor biosynthesis class A)
